GO0001775 cell activation
Homo sapiens, miEAA, miRWalk GO mature

microRNAs (8):
- hsa-let-7d-5p
- hsa-miR-26b-5p
- hsa-miR-19a-3p
- hsa-miR-140-5p
- hsa-miR-203a-3p
- hsa-miR-373-3p
- hsa-miR-34a-5p
- hsa-let-7b-5p
